# non-canonical Wnt signaling pathway

Organism: Rattus norvegicus
Source: Gene Ontology annotations
Aspect: biological process
Evidence codes: IBA biological aspect of ancestor; IEA electronic annotation; ISO sequence orthology; ISS sequence or structural similarity

A type of Wnt signaling pathway in which Wnt binding to its receptor on the surface of a target cell results in the by propagation of the molecular signals via effectors other than beta-catenin.

Genes annotated directly (10):
- Wnt5a (Wnt family member 5A): acts upstream of or within, ISO | involved in, ISO
- Dvl2 (dishevelled segment polarity protein 2): involved in, IEA; ISO
- Myoc (myocilin): involved in, ISS; ISO
- Fzd7 (frizzled class receptor 7): acts upstream of or within, ISO | involved in, IBA; IEA; ISO
- Fzd10 (frizzled class receptor 10): involved in, IBA; ISO
- Wnt3a (Wnt family member 3A): involved in, IEA; ISO
- Ccdc88c (coiled-coil and HOOK domain protein 88C): involved in, IEA; ISO
- Wnt4 (Wnt family member 4): acts upstream of or within, ISO | involved in, ISO
- Fzd5 (frizzled class receptor 5): involved in, ISS; IBA; ISO
- Fzd6 (frizzled class receptor 6): involved in, IBA; IEA; ISO

Genes annotated directly: involved in, ISO (6):
- Csnk1e (casein kinase 1, epsilon)
- Dvl3 (dishevelled segment polarity protein 3)
- Rac1 (Rac family small GTPase 1)
- Tiam1 (TIAM Rac1 associated GEF 1)
- Tmem67 (transmembrane protein 67)
- Wnt9b (Wnt family member 9B)

Genes annotated directly: acts upstream of or within, ISO (4):
- Creld2 (CRELD disulfide isomerase 2)
- Vangl2 (VANGL planar cell polarity protein 2)
- Wnt11 (Wnt family member 11)
- Wnt7a (Wnt family member 7A)

Genes annotated directly: involved in, IBA (9):
- Fzd1 (frizzled class receptor 1)
- Fzd2 (frizzled class receptor 2)
- Fzd3 (frizzled class receptor 3)
- Fzd4 (frizzled class receptor 4)
- Fzd8 (frizzled class receptor 8)
- Fzd9 (frizzled class receptor 9)
- Sfrp2 (secreted frizzled-related protein 2)
- Sfrp4 (secreted frizzled-related protein 4)
- Sfrp5 (secreted frizzled-related protein 5)

Further genes annotated to more specific terms (8):
Cthrc1 Celsr3 Wnt7b Med12 Dvl1 Sfrp1 Prickle1 Ror2

Identifier: GO:0035567
Synonyms: beta-catenin-independent Wnt receptor signaling pathway; non-canonical Wnt receptor signaling pathway; non-canonical Wnt receptor signalling pathway; non-canonical Wnt-activated signaling pathway
Parent terms: is a Wnt signaling pathway
Child terms with annotated genes: Wnt signaling pathway, calcium modulating pathway (4); Wnt signaling pathway, planar cell polarity pathway (18)
